# positive regulation of myoblast proliferation

Organism: Rattus norvegicus
Source: Gene Ontology annotations
Aspect: biological process
Evidence codes: IDA direct assay; IEA electronic annotation; IMP mutant phenotype; ISO sequence orthology

Any process that activates or increases the frequency, rate or extent of myoblast proliferation.

Genes annotated directly (6):
- Csf1r (colony stimulating factor 1 receptor): involved in, IMP PMID:7737360; IMP PMID:7753556
- Kcna5 (potassium voltage-gated channel subfamily A member 5): involved in, IDA PMID:18230363
- Megf10 (multiple EGF-like domains 10): involved in, IEA; ISO
- Mir199a2 (microRNA 199a-2): involved in, ISO
- Ppard (peroxisome proliferator-activated receptor delta): involved in, ISO
- Sox15 (SRY-box transcription factor 15): involved in, IEA; ISO

Genes annotated directly: acts upstream of or within, ISO (4):
Igf1, Pax7, Pitx2, Paxbp1

Further genes annotated to more specific terms (3):
Atf2, Gata6, Meis2

Identifier: GO:2000288
Parent terms: is a positive regulation of cell population proliferation; is a regulation of myoblast proliferation
Regulates: positively regulates myoblast proliferation
Child terms with annotated genes: positive regulation of cardiac muscle myoblast proliferation (3)
